ACSBG1 (Homo sapiens): relations recorded in curated interaction databases

ACSBG1 interacts with ACE (IntAct) [PMID 24502978]; ACOT7 (IntAct) [PMID 24502978]; AHSA1 (IntAct) [PMID 24502978]; ANKRD50 (BioGRID) [PMID 33961781]; APP (BioGRID) [PMID 21832049]; ATAD2 (IntAct) [PMID 24502978]; CD247 (IntAct) [PMID 24502978]; CFLAR (IntAct) [PMID 24502978]; DHX9 (IntAct) [PMID 24502978]; DNASE1L3 (IntAct) [PMID 24502978]; DNHD1 (IntAct) [PMID 24502978]; EEF1G (IntAct) [PMID 24502978]; EIF5A (IntAct) [PMID 24502978]; EWSR1 (IntAct) [PMID 24502978]; GSK3B (IntAct/BioGRID) [PMID 21900206]; H2AZ2 (IntAct) [PMID 24502978]; H4C1 (IntAct) [PMID 24502978]; H4C11 (IntAct) [PMID 24502978]; H4C12 (IntAct) [PMID 24502978]; H4C13 (IntAct) [PMID 24502978]; H4C14 (IntAct) [PMID 24502978]; H4C15 (IntAct) [PMID 24502978]; H4C16 (IntAct) [PMID 24502978]; H4C2 (IntAct) [PMID 24502978]; H4C3 (IntAct) [PMID 24502978].
ACSBG1 interacts with H4C4 (IntAct) [PMID 24502978]; H4C5 (IntAct) [PMID 24502978]; H4C6 (IntAct) [PMID 24502978]; H4C8 (IntAct) [PMID 24502978]; H4C9 (IntAct) [PMID 24502978]; HNRNPA3 (IntAct) [PMID 24502978]; HNRNPCL2 (IntAct) [PMID 24502978]; HNRNPH1 (IntAct) [PMID 24502978]; HNRNPU (IntAct) [PMID 24502978]; IQANK1 (IntAct) [PMID 24502978]; KIF20A (BioGRID) [PMID 31586073]; LRPPRC (IntAct) [PMID 24502978]; MACROH2A1 (IntAct) [PMID 24502978]; MAPT (IntAct) [PMID 35063084]; NAP1L1 (IntAct) [PMID 24502978]; NLGN1 (IntAct) [PMID 24502978]; NOL11 (BioGRID) [PMID 33961781]; NOLC1 (IntAct) [PMID 24502978]; NPM1 (IntAct) [PMID 24502978]; NSUN5P2 (IntAct) [PMID 24502978]; NUP205 (IntAct) [PMID 24502978]; PRKDC (IntAct) [PMID 24502978]; PWP2 (IntAct) [PMID 24502978]; RAB1A (IntAct) [PMID 24502978]; RALY (IntAct) [PMID 24502978].
ACSBG1 interacts with RALYL (IntAct) [PMID 24502978]; RIC1 (IntAct) [PMID 24502978]; RPS27A (IntAct) [PMID 24502978]; SF3B3 (IntAct) [PMID 24502978]; SKOR1 (IntAct) [PMID 24502978]; SLC25A5 (IntAct) [PMID 24502978]; TMF1 (IntAct) [PMID 24502978].